Disease: ptosis
Species: Homo sapiens
Database: Alliance of Genome Resources disease annotations
Description: An eye disease characterized by the drooping or falling of the upper or lower eyelid.
Identifier: DOID:0060260
Synonyms: blepharoptoses; blepharoptosis; drooping eyelid; Eyelid Ptoses; eyelid ptosis
Parent terms: is a eyelid disease
Child terms with annotated genes: Baraitser-Winter syndrome (9); Ohdo syndrome (2); 3MC syndrome 2 (1); congenital fibrosis of the extraocular muscles 2 (1); Oliver-McFarlane syndrome (2)
Evidence codes: IAGP association of genotype and phenotype; IEA electronic annotation

Associated genes (11):
- TUBB3 (tubulin beta 3 class III): implicated via orthology, IEA based on TUB2 (Sce)
- TUBB4B (tubulin beta 4B class IVb): implicated via orthology, IEA based on TUB2 (Sce)
- TUBB4A (tubulin beta 4A class IVa): implicated via orthology, IEA based on TUB2 (Sce)
- TUBB6 (tubulin beta 6 class V): implicated via orthology, IEA based on TUB2 (Sce)
- FOXC2 (forkhead box C2): implicated, IAGP PMID:11371511
- TUBB (tubulin beta class I): implicated via orthology, IEA based on TUB2 (Sce)
- TUBB2A (tubulin beta 2A class IIa): implicated via orthology, IEA based on TUB2 (Sce)
- TUBB1 (tubulin beta 1 class VI): implicated via orthology, IEA based on TUB2 (Sce)
- TUBB8 (tubulin beta 8 class VIII): implicated via orthology, IEA based on TUB2 (Sce)
- TUBB8B (tubulin beta 8B): implicated via orthology, IEA based on TUB2 (Sce)
- TUBB2B (tubulin beta 2B class IIb): implicated via orthology, IEA based on TUB2 (Sce)

Further genes annotated to more specific terms (15):
ACTA1, ACTA2, ACTB, ACTBL2, ACTC1, ACTG1, ACTG2, ACTL7A, COLEC11, KAT6B, MED12, PHOX2A, PNPLA6, PNPLA7, POTEKP
